# negative regulation of epidermal growth factor receptor signaling pathway

Organism: Canis lupus familiaris
Source: Gene Ontology annotations
Aspect: biological process
Evidence codes: IBA biological aspect of ancestor; IEA electronic annotation

Any process that stops, prevents, or reduces the frequency, rate or extent of epidermal growth factor receptor signaling pathway activity.

Genes annotated directly (3):
- CBLC (Cbl proto-oncogene C): involved in, IBA; IEA
- ZFYVE28 (zinc finger FYVE-type containing 28): involved in, IBA; IEA
- CBL (Cbl proto-oncogene): involved in, IBA; IEA

Genes annotated directly: involved in, IEA (8):
- EGFR (epidermal growth factor receptor)
- ERRFI1 (ERBB receptor feedback inhibitor 1)
- MVP (major vault protein)
- NUP62 (nucleoporin 62)
- PTPRJ (protein tyrosine phosphatase receptor type J)
- SH3GL2 (SH3 domain containing GRB2 like 2, endophilin A1)
- TNK2 (tyrosine kinase non receptor 2)
- TSG101 (tumor susceptibility 101)

Genes annotated directly: involved in, IBA (4):
- SPRY1 (sprouty RTK signaling antagonist 1)
- SPRY2 (sprouty RTK signaling antagonist 2)
- SPRY3 (sprouty RTK signaling antagonist 3)
- SPRY4 (sprouty RTK signaling antagonist 4)

Further genes annotated to more specific terms (1):
RAB7A

Identifier: GO:0042059
Synonyms: down regulation of epidermal growth factor receptor signaling pathway; down-regulation of epidermal growth factor receptor signaling pathway; downregulation of epidermal growth factor receptor signaling pathway; negative regulation of EGF receptor signaling pathway; negative regulation of EGF receptor signalling pathway; negative regulation of EGFR signaling pathway
Parent terms: is a regulation of epidermal growth factor receptor signaling pathway; is a negative regulation of ERBB signaling pathway
Regulates: negatively regulates epidermal growth factor receptor signaling pathway
Child terms with annotated genes: epidermal growth factor catabolic process (1); negative regulation of epidermal growth factor-activated receptor activity (1)
